Organism: Homo sapiens
Source: miEAA, miRPathDB GO Biological process mature

microRNAs (2):
- hsa-miR-130a-3p
- hsa-miR-23a-3p

microRNA set: regulation of behavioral fear response
